Organism: Homo sapiens
Source: Enrichr library BioPlex 2017
Set type: proteins that physically interact with the named protein or belong to its complex
Resource: http://bioplex.hms.harvard.edu/

Genes (29):
- WDR86 (WD repeat domain 86)
- HDAC1 (histone deacetylase 1)
- ODF1 (outer dense fiber of sperm tails 1)
- WDR77 (WD repeat domain 77)
- WDTC1 (WD and tetratricopeptide repeats 1)
- DCAF7 (DDB1 and CUL4 associated factor 7)
- FBXW4 (F-box and WD repeat domain containing 4)
- WDR83 (WD repeat domain 83)
- DNAI2 (dynein axonemal intermediate chain 2)
- THOC3 (THO complex subunit 3)
- DCAF5 (DDB1 and CUL4 associated factor 5)
- TBL1Y (transducin beta like 1 Y-linked)
- CCT3 (chaperonin containing TCP1 subunit 3)
- KDM4B (lysine demethylase 4B)
- TXNDC9 (thioredoxin domain containing 9)
- PEX7 (peroxisomal biogenesis factor 7)
- PPP2R2C (protein phosphatase 2 regulatory subunit Bgamma)
- KLHDC8A (kelch domain containing 8A)
- SEC31B (SEC31 homolog B, COPII component)
- BUB3 (BUB3 mitotic checkpoint protein)
- KLHL33 (kelch like family member 33)
- CCT7 (chaperonin containing TCP1 subunit 7)
- POC1A (POC1 centriolar protein A)
- DCAF11 (DDB1 and CUL4 associated factor 11)
- GANAB (glucosidase II alpha subunit)
- DCAF8 (DDB1 and CUL4 associated factor 8)
- EIPR1 (EARP complex and GARP complex interacting protein 1)
- HCFC2 (host cell factor C2)
- KLHDC2 (kelch domain containing 2)

Gene list: CCT5
